# ZNF217 (zinc finger protein 217) (part 1 of 2)

Organism: Homo sapiens
Source: TFLink, small- and large-scale evidence

Targets (5843):
DTL, PPIA, MTX3, AIMP1, IRGQ, AKIRIN2, BCS1L, RPS6, ZCCHC9, RAD51AP1, ZBTB35, PRRG2, FAM149B1, DHRS12, SLC30A9, RSF1, KALRN, WDR36, CDIN1, PIK3C2A, STK25, OXNAD1, ZNF433, NIF3L1, HCFC1R1,
CEACAM7, EIF4G2, ZFAND5, PAPOLA, BRIX1, WWOX, DNAJC6, GARS1, ADO, MINDY4B, SPTBN4, EHMT1, CKAP5, INSIG2, COA4, SMARCA2, KPNB1, KIF22, COPB2, USP3, ZNF26, MRPL53, NUP214, ADGRG6, DIRAS2,
CUL2, STAP2, RAB3IP, ANO10, ZNF669, TMEM245, DNAJB4, ZBTB32, FBXO34, APIP, ZNF214, G2E3, SLC7A6, RDH10, SULF1, MICB, PASK, WDR43, VAMP8, REXO4, CTNND2, GPHRB, TXNRD2, TTBK1, UBE2E1,
XPA, ISCA1, TMEM250, ITGAV, CTU1, ZNF846, GNAI2, RPS29, ASB6, UBE4A, ZNF324B, LTAP1, CBX3, KLHL27, OXTR, CCDC149, CITED2, SPECC1L, TARS2, ABRAXAS2, GSK3A, COA8, RAPGEF2, LRRFIP1, CENPV,
MRPL11, ANKEF1, MRPL50, RAF1, TIMM22, HCFC1, FSTL5, FIRRM, RAD51, MATCAP2, SLC33A1, MED11, TNPO2, RCCD1, PHACTR4, UBE2V1, DPCD, TBL3, TMEM231, ZDHHC12, DDAH1, SMARCAD1, ADSS2, MTF2, TTC14,
USP30, MRM2, RNF150, ANKRD24, PROSER3, TSACC, CTR9, C11orf68, POLR2J3, PEX39, TRMT10A, KRT7, LMBR1, ADCY5, MARCHF4, CUEDC1, BAG3, MTOR, DTNA, USP2, LCN15, SECTM1, NOS3, CCN1, ABHD18,
SSTR5, MRPL20, VAMP2, NPRL3, DDX3X, DCLRE1C, ECM2, RALGAPA2, SETMAR, AURKA, ZNF142, AMOTL2, MKRN2, SGTA, RPS20, SLC25A36, CDKN2D, EHHADH, PAN2, UBE2D4, C5orf34, MECOM, SLC35B1, SRRM1, ATP13A2,
SLC4A1AP, DOP1B, ZNF621, SHF, DCP1B, ZNF526, RPS26, CDH1, NEDD8-MDP1, OSBPL10, HDAC6, CDCA3, SLC35A5, LYRM1, TRAPPC6A, PEX13, AHCY, SEC14L5, KRT18, RAB33B, SCLT1, EDN1, TJP3, EEF1AKMT4, TXNL4B,
WBP1L, CFL1, NME4, RNF144B, RPL24, TMEM170B, ADIPOR2, TTC21B, TCF25, ETV2, NVL, SFT2D3, PPP5C, CTDSP2, LIG1, TMEM106A, MAP2, PPP2R1B, RPS28, CTSV, PMP22, ZDHHC23, NUP133, MCL1, MRPL24,
FBXO46, HNRNPH2, RABGGTA, MAIP1, TANGO6, DNAAF11, BRD9, DHDDS, TRMT6, ARRDC1, SHISA9, DPP3, VCPIP1, N4BP2L2, SMARCAL1, LRRC8D, BCORL1, MAP2K1, RASAL1, POGLUT1, SP4, MTERF1, NOL7, RPS25, PTP4A1,
CARD8, UBA6, CUEDC2, ZNF202, RBBP8, PHF5A, SEC23IP, NDUFAB1, SPATA17, RBM6, HPS5, UPF3B, SLC35E3, C8orf44, POLR2H, GUCD1, GCHFR, DNAH3, SPTY2D1, RPS10, NRG2, HIRIP3, RPLP1, ZDHHC4, SFSWAP,
KAZN, KLF5, SPRED2, ACER1, ZBED11, RNASEK, LRSAM1, WRAP53, TMEM222, CTDP1, ARSD, CSRNP2, LNPEP, MRPL52, PIGL, RAB11A, ZNF235, PYROXD1, INVS, NTAN1, JUP, GNAI3, CDCA7L, MPZL3, GOLT1B,
LONRF1, SELENOH, BLOC1S3, CIAO3, BBOF1, ADPRHL1, MRPL30, H3C1, OGG1, LUC7L2, ZNF862, SIRT3, BPHL, SLC9A1, MGST2, ZEB1, PLEKHA1, CNOT4, GRB2, FLT3LG, CLN3, PPP6R1, ZFP90, GEN1, CCZ1,
ZNF561, MAOA, G3BP2, TMEM94, PHF12, SUCLG1, DPH6, CABP1, DCAF10, ECPAS, FAM204A, MCF2L2, EI24, SPESP1, RBM33, TTC7A, IMPA1, MACO1, USF1, DZANK1, ANLN, ZRANB3, NOP2, MTDH, SLCO2B1,
ORC4, INKA2, FAM135A, ZFP91, TOMM22, MRPL15, MFF, OTUD7B, CLNK, CAPZB, RFC2, OCEL1, RBM42, STK36, GPR161, ZNF837, DEPDC7, TMEM59, RNASE11, MIB1, NFIA, RGS9, ST3GAL5, AKAP7, RBBP6,
ZNF572, SNAP23, PSCA, ERAL1, WDR73, MON1A, FASTKD5, NXT2, SRSF2, CNOT12, TSPAN4, CNR1, MTHFD1, GALK2, RPP14, UBE2G1, PDE3B, MAP3K10, CA12, THOC2, BABAM1, HCFC2, INTS10, WDR55, TICAM2,
DBI, ATG4B, ARHGAP21, MATR3, GDF15, COG3, COQ4, CAPN10, CYCS, FAM32A, POC5, KIAA0753, C15orf62, SYTL1, NCLN, ULK4, TIMM23, NAPRT, SLC44A1, CD276, CENPT, TIGD2, MIDEAS, USB1, ZNF234,
TAF3, CISD3, STARD10, TM9SF1, RSBN1, ADCY1, ESCO2, DNAJC12, MTHFS, MEF2D, CFAP68, CELSR3, ERI3, TRIM28, DDX1, CALR3, ECE2, BUB1B, RAB35, RASA1, ZNF284, GLRX5, WDR11, FKBP2, RPL34,
UBL3, BCKDHB, DTX4, TSGA10, RHOD, APRT, IRF2BP1, ZNF596, ATXN7L1, INO80C, WDFY2, TMC4, TM2D1, BMP1, ACTR3C, SUPT3H, NUBP1, ZNF229, TPR, AP4M1, CHCHD4, ZNF268, GSK3B, SLC24A1, ATXN1,
NUP50, GPKOW, WDR13, ASB7, DDX51, RPL22, TIFA, TMEM33, ZFAND2A, NKAIN4, CCDC124, SCN2A, PDCD6IP, TAF11, LATS2, HSF2BP, TCEA1, BRD8, TMCO4, ZNF74, ST7L, POLD4, SRP9, EHD2, CYB561A3,
HACD1, CPEB3, TXNDC15, ULK3, PKNOX1, DHX33, SNRPC, PRPF31, SF3A1, ZBED8, KRT80, LRPAP1, ELAPOR2, TFIP11, EEFSEC, AFTPH, PDLIM2, LY6G6E, PIGK, SLC35A1, NUCB2, LLPH, TMEM161B, NDUFAF8, ZNF44,
ODAD4, SASS6, ACOX2, FUZ, BCAS1, ZFHX2, ZNF285, TMEM41B, PNRC2, ATG13, SERPINH1, RAPGEF5, AIFM1, PLK4, POT1, PSMA1, SARS2, SLC25A20, MGAT2, SPATA2, CES2, EHD3, MTTP, AKAP9, NPM3,
ZFYVE19, CIB4, KBTBD11, TMEM229B, WFDC3, PLA2G2F, ZBTB11, TRIM4, MDH1, ZNF112, MFSD6, MDN1, ABLIM1, NPRL2, GFI1B, CBLL1, PACSIN3, QRICH1, EPHA1, COMMD7, PSMC3, FTO, TMEM67, CCDC77, CDC45,
HJV, PGM3, PACSIN2, ARHGDIA, PIEZO1, MTO1, INTS5, IL5, TSC2, ZMAT5, IDH3B, OR4K5, VPS37C, NUP153, GOPC, TLE2, PINX1, PPIH, ITGA3, HERC1, TMEM127, TMEM131, CPNE9, OBI1, MRPL13,
POLR1B, KIF20A, ZNF302, ATG4C, AP1M1, PDCL3, RCHY1, CNPY2, SERTAD3, SSU72, NOL9, EXOSC6, CFAP54, NAA16, PPID, TMEM70, AP3B1, ANGPTL4, GLOD4, POMGNT2, FBXW2, LAMP1, BUB3, SS18, CRACR2B,
CAMKMT, C12orf43, KIAA1586, PSMB1, BFAR, KITLG, ERMARD, SERPINB1, MTMR9, DNAH14, HMGN4, NOB1, NUFIP1, GPHN, MITD1, ARID1B, HSD11B1L, ACBD4, NCKIPSD, SLC39A7, PIKFYVE, FHIP2A, AMER1, PIH1D1, VRK1,
KANK2, XRCC6, ELF1, ASXL1, CPSF3, NPHP3, ZNF335, WAC, DPEP2, THADA, DNAJB11, DTX1, EXD2, GPD2, ELAVL1, UPF2, MBOAT7, EIF3G, SETD1A, YTHDC1, JARID2, NOAZFP, OAZ2, OSBPL11, TMEM184A,
MIER1, DUSP12, SAPCD2, NUBPL, DUSP16, MPI, SLC16A6, RFX7, TNKS, DNASE1, SYPL1, SACK1A, RIT1, RNF10, ACTMAP, AAGAB, TRMT2B, BNIPL, C2orf81, PRPF18, CCDC61, F8, CLVS1, ZSWIM9, PISD,
BNIP2, MED26, LDLRAD4, CNOT6L, ZNHIT6, VPS37D, ARMC8, CYBRD1, AOPEP, HPS6, ZFP36L1, CFAP69, KLRG1, UBE2Z, POLQ, YAE1, GFUS, CYP39A1, CNOT8, PRORP, GRK4, BTD, SH2D7, NDUFV2, CARS1,
SP100, SAMM50, CTDNEP1, RPL36AL, LPCAT4, FBXO38, RABL3, PSMB9, MRPL34, BCAS2, PHF8, ZNF254, PALB2, CDYL, DNAJB5, BAG5, SPEF1, ZNF850, THRAP3, C4orf46, HSPA6, GTPBP10, PPP1R7, NAGK, PUS10,
USP8, HNRNPUL1, PIPOX, AKAP8L, PDK2, DPM2, GOLGA3, DCAF17, DCTN4, NOM1, NUCB1, KCTD21, NUS1, CSTF2T, PPARG, DDX47, MAGI3, TMEM210, ATXN2, WRN, ZSCAN2, BRI3, RPL26L1, NSUN6, NSUN3,
SNX3, SLC31A2, PIAS2, FRAT2, WDR81, CTPS1, PSMA3, MED18, PGD, IL1RAP, RRP36, RMI2, ZBTB47, MRPS18C, NDUFB3, GAB2, APOO, BNIP3, BTBD19, SPCS2, RNF149, METTL23, GPR107, TAF1C, VPS4A,
EFTUD2, ZBTB7C, PPP2R5A, SRSF10, CCDC142, INTS9, SDE2, CBR1, MFN2, PSMC2, SEPTIN2, PURB, PSG4, SRA1, FRMD5, R3HDM1, MED29, PEAK3, PARP2, LHFPL4, RRM1, TMEM87A, FBXL5, NUP107, MNMIP1,
GNAS, PACC1, ICA1, METTL26, SMYD5, SLC25A23, SLC19A2, ATRAID, SDK1, TKFC, HIBCH, ALKBH8, ZNF12, CMSS1, XPO4, ALDH1A2, BBS9, PRKCI, TNRC6B, DGKQ, NBPF12, VPS18, NOL3, NAPEPLD, FZD5,
FNIP2, IPPK, XPC, AKIRIN1, MORN4, ZNF165, SYT11, RELL1, GUCA2A, RAB5C, TATDN1, WNK1, GET4, DHCR24, TET2, RAC1, PLA2G6, RPL36A-HNRNPH2, SMARCE1, ZNF689, RRBP1, NDUFA11, UBALD2, DDX18, ARHGAP32,
JMJD1C, EMC2, AP2B1, PLCB1, ZNF747, ECH1, MGST3, APTX, MAP2K7, ZNF223, KCNK1, FDPS, POMK, FMC1, HSPA12A, DNAH2, ZC3H10, KPNA3, WWTR1, KANSL1, SDR42E1, STAT6, DUS1L, RBL1, SLC29A2,
AP1AR, RNF139, CLTC, PLEKHB1, CIAO1, CCDC25, FBXL18, NOL8, KDM4A, SKA2, SLC39A9, WEE1, DIAPH3, CYP2R1, WNT2B, CREB3, MRPS7, MARK3, KIF1B, WNT10A, ARHGAP42, KIAA1671, AQP6, LZTFL1, CNTD1,
CFLAR, DLST, LAMB1, PTGFRN, ABT1, COX7B, QTRT1, HEYL, PPCDC, TOE1, PPIP5K2, PTAR1, OLFML3, ZNF749, BEND6, BTBD8, ATP13A4, SLC16A10, ZNF540, TUFT1, TMEM106B, ZNF787, SPATA7, WBP1, CLK4,
AOX1, TMEM50B, ATRIP, ABCA3, SLC37A1, SEMA5A, FCF1, SPTSSB, ZNF713, TNPO3, MAST3, FAM81A, RRP12, PHTF1, PDCD2L, EIF3D, ADNP, CAPZA1, IL20RA, GLIPR1L2, ICAM3, SNU13, ATP2C1, ALG2, SLC25A24,
CCDC9B, DTX3L, STARD3NL, ZNF839, CSTF1, NCAPH2, ZNF638, ACVR2A, SEMA3B, DMC1, STRIP1, OTUD3, TPST1, PRR4, FDXACB1, CDCA4, FUNDC2, CDON, C4orf36, CCDC159, PEX19, PEX26, SNRNP35, PHF6, BYSL,
EPN3, PAFAH2, SLAIN2, HIVEP2, CDK12, SH2B1, SELENOW, ASNSD1, TMEM69, ADGRE2, HDGF, KCNV1, SIAH2, COA3, OAZ3, ILRUN, COX11, CDK5, NFKBIL1, RNF6, SLC25A28, RNFT1, SWI5, TMEM203, ATP6V1F,
CD200R1L, C2orf42, WDR53, ABCC3, LTN1, PSMF1, GTPBP3, ARPP19, PMS1, TPRG1, ZNF319, TXNRD1, NDUFC2, CD24, HYPK, MRPL46, MCM8, PABIR3, ANKS6, FBXL14, ETFBKMT, EIF2A, MMACHC, DDIT3, ATN1,
PLGRKT, MED12L, HEY1, OIP5, NAA20, NGRN, CD37, BASP1, ASB1, CWC27, SRCIN1, MAGOHB, R3HCC1L, HEMK1, DMXL1, API5, DNPH1, POLR3D, ZNF620, CHCHD5, YBEY, MIS12, DNAJB1, FZD1, RPA2,
ZNF226, VARS2, DNAJA3, TEPSIN, EDEM3, SCAP, KNL1, MCOLN2, TTLL11, SPAG8, RETREG2, SERPINA3, DNAI4, CLDN23, GET3, TRIM2, EIF3B, CEP170B, TMEM135, JCHAIN, SUN1, PIK3C2G, CCDC126, RCSD1, DCAF1,
USP5, SLC1A5, IMMT, SLTM, MEMO1, THAP2, PTK7, PHPT1, GABPA, BRAP, RDH11, PLCH1, SH3BP5L, EIF1B, TMEM170A, ZNF529, KCNJ11, SLC68A1, PEX1, EIPR1, RPLP2, ZNF77, MGST1, BTG1, OPRL1,
OXA1L, SDCCAG8, SLC35A4, ZC3H11A, EFNA4, THAP6, NAT10, COPG2, TBC1D2B, KLHDC10, UIMC1, METTL13, TBC1D9, RPRD2, NIPAL1, PIGM, YTHDF3, MRPL9, SLC44A2, ZNF155, RGP1, MARCHF7, SLC4A3, LAMC2, LRATD1,
EIF4A2, DSTN, ATP6V0B, SH3YL1, CCDC12, KBTBD8, KIF16B, FMR1, KATNA1, CFAP45, GRAMD1C, ZNF579, NKAP, NSMCE2, ARL14EP, MRPS28, DICER1, ABTB3, SSR2, THUMPD3, SMC3, NRDE2, KIFC3, ZNF14, ADCY7,
IL36RN, ZNF384, ZNF91, ZNF587, HIP1, CFAP410, ZNF586, GCDH, HTRA2, MED14, DNM2, MYSM1, FKBP3, PTPMT1, TBC1D14, AMN1, ATP5PO, PRICKLE4, TRIP11, ZFP36, WDR47, SUFU, PPWD1, SPON1, NECTIN4,
PHF14, WASF2, RFC4, STAM, SMC1A, PSME3, PBRM1, ZNF490, MSH3, PUS3, HMGCL, HACD2, PALD1, GPR35, PRKCE, BLOC1S5-TXNDC5, RBM48, YIPF4, WASHC3, NENF, COPZ1, PRMT6, TMEM128, THRA, ADAT2,
CDKL4, LLGL1, ESRRA, PFAS, ZSCAN5A, BCAS4, MMP15, ZFP2, RNF168, BOLA1, CDK17, CPEB4, MBLAC1, PHB1, MARCHF5, EARS2, MOSPD1, ZNF524, C6orf52, NDUFC1, KHSRP, AIF1L, IFT20, TM4SF1, TMED7,
TIMMDC1, KRTAP3-1, RBM19, TOGARAM1, CNBD2, ADAM15, CORO1A, OGFOD3, WDR48, BACE2, ASPSCR1, COX7A2L, PTOV1, BFSP1, FOXA1, CCDC183, EXOSC2, LYPLA2, CAPN11, ATG14, MRPL35, CEP78, PGAP6, PSME2, BRPF1,
PCNA, MAN1A2, DENND5B, RBM8A, KPTN, BPNT1, ANXA1, MRPL1, MGME1, SF3B2, FBXL9P, SMG9, PIGBOS1, COMMD4, TOMM70, MYO1E, ARV1, AKNAD1, CHRNB1, HDAC9, CBR4, ADGRE5, OARD1, SIRT6, LOXL4,
MICAL2, SUPT7L, TDP1, PLPBP, LRIG3, IMPDH1, C1QTNF6, ZNF691, MRPL4, C9orf72, NAE1, IL17D, ACVR1, ESR2, BBLN, NDUFB9, NNT, ZNF227, LANCL2, TFF1, TTC31, CFAP298, CRNKL1, DYNC2LI1, IFT43,
TMC8, PSMD6, RRP1B, PTPN12, NUDT3, ITPR1, DESI2, CD2BP2, MCEE, ZNF688, ARMC5, LAMA3, CALHM5, PROM2, KRT15, EOGT, THBS4, ATG3, SOX6, PTGES3, PATL2, TANK, MFAP3L, METRNL, NUBP2,
OPA1, MACIR, ENC1, SLC38A9, F11R, BIRC3, DNAH11, ZNF805, IL13RA1, C22orf46P, HOXA10, AMDHD1, RPA1, PTEN, PBX3, WASHC2C, SSNA1, ALDH1L1, UBFD1, ZMAT2, P2RX5, KLHL24, INTS12, FEM1A, IDH1,
PAQR8, RMND1, MAPK10, RECQL, KIF13B, ANKRD18A, LARS2, CMTR1, PNO1, RBM38, AATF, EPN2, TRIM35, USP22, MARCHF9, CXXC4, IGFLR1, PSPC1, APEX2, SLC46A3, TUT7, TRMO, DPY30, HLA-DMB, ACP2,
CTSB, CCDC7, CCT3, UQCRH, CDKN2C, NME7, JADE2, ADAMTS17, LTBP1, NUCKS1, PSMB4, SKAP1, MYO18A, PDE4DIP, RDH5, PIDD1, SUSD3, MIA3, BUB1, ALKBH6, B3GAT3, TMEM105, ZNF106, DDX17, SSBP1,
HMBOX1, NUP88, ZNF624, KPNA1, RPSA, UPP2, CAPN8, KIAA1958, TTC4, NEK11, RAD50, UBA5, SEL1L3, MAGOH, DHX38, NUDT13, MAP3K5, SCAMP3, ANKMY1, HNRNPC, LIMA1, ATP5MF, NAPB, GAR1, ZNF551,
KDM2A, WBP2, NUDT4B, ICAM2, ZNF395, DPH3, EPOR, ZNF251, AJUBA, MRPS31, XAB2, MYCL, CLUH, SNRPE, DYNC1LI2, CASP7, TCP11L1, FAM193A, FBXW9, BBC3, HAGH, LIAS, AP1M2, GID4, HSPH1,
HPS4, SLCO3A1, DDX23, TIAL1, DPP9, OGDH, MCM6, POLR2L, CNDP2, SELENON, UBB, RPP30, SLC41A2, DMKN, ZNF281, DIXDC1, CCDC144A, CUL4A, POLM, PI4K2A, USP21, PSMD10, MRPL19, IL24, PROSER1,
CCDC90B, VPS41, MCRIP2, ZNF764, CLIP1, ANKRD53, FGF13, METTL8, DDR1, RMDN1, C19orf48P, PITPNA, DYRK2, H2BC9, ATP10B, KEAP1, ELOVL1, NDRG3, CTNNBIP1, ARHGEF1, MYBBP1A, KTN1, DNAJB14, SOCS4, TOB1,
COPS4, DNAAF3, SLC52A3, PLCB4, ZNF197, MIPOL1, HADHA, MANF, CFDP1, AREL1, SLC25A51, LOXL3, ANKRD13B, SPAST, LRRC57, LCA5, ADAMTSL5, BAZ1B, PDCD7, RAB11FIP4, CTCF, UBQLN4, MTIF2, PADI1, RHOBTB2,
CRB3, NDUFS6, NINL, SLC22A15, LRGUK, FOXJ3, PIH1D2, HNMT, CMTR2, LYRM7, ASAH1, NUMA1, C17orf75, PLA2R1, E2F6, HEATR3, UBQLN1, GIPC1, ATP5MC3, ZNF514, EHMT2, ZNF75D, KIAA0319L, APOLD1, AFAP1L1,
SMUG1, SKIC2, EME1, OSTF1, CYREN, RAD51B, SUPV3L1, KCNIP2, CLIC1, FGFR2, BICD2, GGCX, TMEM160, RAB8B, TWNK, RAD1, GPN2, MRPS33, SRRM5, UBTD2, ZSCAN26, DRAXIN, ATP6V1G2, XKR6, TRUB2,
SUCO, SLC7A8, EPHA3, WDR38, ANKRD12, HLCS, ZKSCAN5, TPMT, POP4, PDAP1, PIGT, DDX3Y, TJP1, YAP1, COX10, ITGB5, DNPEP, EXOC6B, PEX6, PTPN11, FAN1, CERT1, ZNHIT3, ERO1B, DIABLO,
MLLT3, MRPL36, HOPX, ARHGEF12, LTBP4, TMED5, GOLGA2, CSNK1E, IGF2BP3, HSPE1-MOB4, TFPT, ZC3H12C, ST20, PGAP1, ZNFX1, NADK2, POU2F3, COA1, UBE4B, HSPB6, COPA, RFFL, TIMM44, NPL, SURF6,
CWC22, CPSF2, GNB2, CDKN1B, SPECC1, TAS2R14, ZNF184, RAB1A, CHCHD3, TCF3, CLIP4, PSMA5, ATP13A1, ZNF581, PSMC4, UTP11, SPRED1, RNF166, LGALS3BP, UTP3, ETFA, CD70, NTMT1, C1orf159, C19orf81,
ZNF780B, RASGRF1, UBE2E3, INPP5D, MED19, WDR75, RWDD1, GXYLT1, PELI1, RPL10, GLG1, ZC3H18, RDH14, COX18, CANT1, BCL6B, AKAP8, USP13, MXI1, TJP2, LSG1, ZFR, STX10, TSPAN13, ORMDL3,
MBD5, CDK9, PPP1R15A, MSANTD3, MCM3, RPL17-C18orf32, PLRG1, DUS3L, ESS2, USP43, ROCK2, ARHGEF4, YKT6, SEMA4A, PRR14, FHDC1, DXO, MTBP, DPM3, GABBR2, STARD3, NEK2, PRDX5, PTS, STK11IP,
PMS2, PRXL2C, STXBP4, VEZT, ZNF765, DELE1, SIRT4, ACP1, FAAP20, AIRIM, CAPG, RPS27, SLC6A9, NELFCD, FOXO4, ZNF736, PHF23, MRPL38, ACTR1A, MUTYH, EIF2D, DCPH1, CCZ1B, CEP152, GLT8D2,
CSNK1G1, BCAR3, PHRF1, KAT2A, FCHO1, SMC2, SNW1, ERV3-1, ENPP3, HAUS6, RNMT, REL, FARS2, JAK2, NKAPD1, CLYBL, PARP6, GALNS, EEF1E1, STRADB, VMA12, PRPF40A, ELP1, TUFM, SNAI1,
MSMB, BIRC5, BICDL1, GGA3, UBE2O, SPATS2, H2BC15, TRIM15, NFKBIB, HAUS7, SLC35A3, ARID4A, PRPF4, TMEM192, OSMR, KCTD5, HSDL2, ASPHD1, C1orf74, ATOH8, RPS27A, COMMD1, PLCG2, SULT2B1, IQGAP1,
SRSF1, RPS13, TSEN34, NR2C2, SLC12A6, CCNB1IP1, SF3A2, DYNC2H1, NUMBL, GNAT2, RPS21, CYSRT1, CTU2, NIP7, EIF4G1, GLIS2, DOT1L, SREK1IP1, CLNS1A, AKT1, TBC1D17, ZNF354A, KDSR, EID1, PRKN,
RFXANK, MRPL32, CEMIP, CYP4B1, NOSIP, SCRN2, CCDC88C, SIKE1, DPY19L4, GRHL2, LIX1L, ARHGEF17, FBXL20, ATF5, FER, TEF, MCM4, THAP5, AKAP17A, ZFP62, UBE2L3, RBM27, MASP2, LARP4, KMT5B,
TMCC2, NBPF3, ZBTB9, DDIAS, PRSS16, CCNT1, NDUFA5, DHFR2, IL23R, CRYZ, HMGXB3, CCDC146, NDUFB10, CATSPERG, TUSC2, YIPF3, RAB26, FGD6, DAXX, CDC16, KANSL3, RPP40, CLU, CCN2, CIAO2B,
TMEM43, MAMSTR, NPHP1, XYLT2, CDC6, TTC22, POLE3, DOLPP1, RBM14, GADD45B, RAB10, MS4A7, ZNF260, ZFC3H1, G6PD, DNAJA2, FBF1, PSEN2, INTS3, ZNF350, SLC39A10, FAM107B, INIP, ELAPOR1, PRAF2,
ZNF566, ZNF32, SORBS1, NBPF1, TEX2, ASB8, ECI1, FBXW8, ASH2L, ZNF10, GBA2, CLCN3, EPHA7, ZNF770, UTP18, COPE, HPS1, U2SURP, ZNF212, SLC27A4, PRKDC, MOCS2, BTF3L4, CBX1, UTP23,
TYW1, SMURF2, GORASP1, CDK8, CDKAL1, MSX1, GATC, LMNB1, FAM216A, CKLF, PSMD3, DLL3, DPH2, MRFAP1, ZNF180, SHARPIN, GRM4, RBM41, DUSP7, DDA1, FHIT, ZNRD2, PRPF6, FBXO27, CABIN1,
OGA, PLAGL2, OTUD1, CDK7, ZNF565, CENPU, C2orf92, MESP1, UTP20, CHMP4B, GEMIN2, RAVER1, STPG2, UGT2B7, ZNF521, ZNF449, PLK3, CREM, PRR3, FRS3, RAB29, C6orf62, COQ5, SRP72, TOMM40L,
ACSM1, DAGLA, N4BP1, KIFBP, TMEM101, CMTM4, SPATA20, BCL2L13, ZNF174, ACP6, DNAJA4, DCUN1D3, LETM2, TBX6, EHD1, FASTKD4, ALG5, MNT, SDHC, ZNF140, RADIL, ERF, RPL21, APC2, U2AF2,
SERINC4, HSCB, PALM, TRIM37, CENPL, PSMB7, ZNF354C, PSMD2, RPL23A, MYO6, MFAP1, RNASEH2C, BSCL2, DPY19L3, TSLIG3B, SRD5A3, SPTLC3, RAPGEF6, CMC1, GTF2H3, TMEM8B, SPINK5, GCLC, ADARB1, LARS1,
IAH1, SLC25A53, SMCO4, NEK6, SLC16A3, CDK4, ATXN7L3, SLC38A1, HNRNPLL, ZNF92, FAM193B, MAD1L1, POLR1E, ATP6V0E2, SSR3, MTAP, ZNF23, MME, SZRD1, CCNDBP1, SEPTIN1, URB1, LGMN, POLR2C, MAP3K13,
FBXO8, FEM1B, ZNF385A, ASCC1, IL23A, UBE2D1, TAS1R1, HECTD2, PPP3CB, THTPA, TANC1, TIMP1, KLHL8, EPHB3, MTPAP, SLC25A15, JADE1, CELF1, DCAF12, QKI, FZR1, RFT1, ZBTB4, DNAJC14, NRP1,
MARK2, ID1, SAP30BP, PAQR4, TATDN3, ZNF24, EIF2AK2, H2AC12, POLR3E, CXCL3, TEDC1, MARCHF2, GNAL, NAXD, IMP3, COIL, FRRS1, EIF2S1, BZW2, RPL15, DCTN2, KLHDC4, PRKRIP1, DHCR7, RABGEF1,
IQCN, ZNF785, AEN, PITX1, CP, ST13, RIDA, GDAP1, ZBTB7A, PXYLP1, PTPN4, IFT122, CENPQ, CTDSP1, SLMAP, LPXN, VPS4B, SNRPA, ADSS1, SLC39A13, IFT81, MZB1, MRPS22, DCST2, PABPC1,
NQO1, USP48, CENPI, APAF1, CHST12, CNOT2, MARCKS, DIAPH1, FOXM1, TMEM80, ARHGAP24, TBPL1, TWSG1, VIPR1, MCMBP, RAE1, BRINP3, ARHGAP19, CUX1, RUNDC3B, LNX2, ZNF532, AQR, CROT, CNOT10,
GMIP, ZNF576, TOR1AIP2, VPS51, B2M, DNM1, MYO7B, DNTTIP1, RAB30, SHOX2, TSNAX, HAUS5, VPS52, PDK3, FAM220A, DNM1L, TMEM259, ITGA2B, RFC1, BNIP1, TIMM17B, AHR, MIX23, AMPD2, LOC402624,
ZNF286A, PAXIP1, TMEM102, APBB2, MCFD2, C16orf86, PDHB, CENPK, C7orf25, AKR1B15, EVI5L, NDUFA9, RBSN, ST3GAL2, PHF13, MEIKIN, SPTLC1, BCCIP, KBTBD4, C10orf67, PKM, TRMT1, STK35, FAM241B, ITGB8,
TMX2, SMARCB1, NOL12, TBC1D19, RPL11, SLC7A1, NDUFB7, RDH13, CLINT1, EPG5, THAP1, TSNAX-DISC1, TSPAN9, FCSK, NBPF15, ZUP1, CCDC30, DNAAF19, AHSA1, MDC1, METTL4, LCMT1, BOD1, SLC39A8, KRT8,
SNRPG, DHX15, CYB5D1, CENPF, EML5, VPS16, PICK1, DEDD, LETMD1, CRTC2, GHITM, B9D1, TIPIN, THAP11, CLPX, SGSM1, HARS1, PSMA6, PTCD1, COQ8A, SMARCD3, RASAL2, AARSD1, SOX7, LSM5,
PEAK1, GGNBP2, IQCK, XPO1, PBK, TPP2, NDC80, CMPK1, MADD, PARN, MTR, CCT7, TRIM62, NES, RABL6, PNPLA1, USP39, SF3A3, YARS1, CHIT1, TEN1, ZNF646, ATP8A1, RNH1, DNMT3B,
PAOX, COMMD6, POC1B, RRAS, PDE7A, PIP5K1B, KAT7, TTC16, PSMB3, TSC1, PPP1R13B, RPL12, ZKSCAN3, ZNF181, SMIM35, GATAD2B, RHOBTB3, PDXK, ATOSA, TRMT10B, QTRT2, TMEM167B, RPL39L, FGFR1, FGD4,
MEIS2, ODF2, PDE9A, PIF1, ODAD3, AVL9, SVOP, EIF5A, RXRB, MYG1, RHOA, DNAJC8, SLC35E1, CFAP418, SERINC3, SCRN3, ZBTB25, TOMM7, NOP14, IGF2BP2, EFCAB7, NKIRAS1, DCAF4, ZNF580, POLE,
PKD2L2, BZW1, CDH11, CERS6, MRPL47, LCMT2, RAPGEFL1, NR1H2, CAMK2G, SLC71A3P, RIOK1, ADCK1, TRPC4AP, NIPA2, REEP6, MUS81, CFAP61, TMEM41A, ITGA2, RFX1, RPP25, RAB1B, ALG10, CCNK, SGF29,
CLIC4, SHLD3, ARMC1, ZBTB6, TIMM10B, DIP2A, SASH1, GLRX3, ZBTB26, NUP42, CTNS, ENO1, KCNQ2, TYW5, ATP6AP2, PSMB6, TMEM248, FAM8A1, MCRS1, COX20, CORO6, TMEM214, MAP3K7, PSMA2, WDR35,
EIF4E, GLI1, ZNF549, RPL38, IFTAP, HECTD1, PPTC7, FBXO33, TRMT44, GATA6, ERI2, PTMA, COX7C, SARAF, SLC37A3, ZFAT, IFT38, EFHC1, PNISR, PPP1R11, IKZF4, MRPL40, ERVW-1, ZNF213, IFT70A,
PTPN22, MUL1, FSD1, EXOSC7, NOLC1, MCCC1, ERLN, ASTE1, PDZK1, XG, DNAJC25-GNG10, LHX9, LZIC, NOP53, TIMM13, ZC3H13, TLCD4, MPV17L2, PDZD8, FARSA, ADIPOQ, LYPLAL1, SEC14L1, PREB, ALG9,
LRP1, SIRAL1, DSTYK, SYS1, SCN4B, POLK, NOL10, VILL, TRAV12-2, RBM24, LXN, IRX3, SPACA5, OVOL2, IMP4, RC3H2, TK2, COG1, TBC1D22A, CEBPZ, NMRK1, IGHA1, HRH1, TAB2, WDR18,
MYO19, BIVM, ATP5F1D, PDE11A, SNRPD1, IL4R, AGK, CAGE1, CNOT9, ARF6, ZZEF1, PGM2L1, MED27, CASTOR3P, CFAP210, USE1, XKR8, IPO11, PLEKHA5, CEP170, C19orf44, REX1BD, PIP4K2B, DGAT1, UBIAD1,
SDCBP2, MZF1, M6PR, CWF19L1, ANKRD17, CFAP57, TARS1, GNGT1, NAV1, ADNP2, ICMT, ESPN, ING3, GTF2E1, RWDD2A, CRYBG1, RNF20, ZNF25, EXOSC3, RNF44, PSMG4, DNAJB13, TRIP10, ANG, UBR4,
ASDURF, TERF2IP, THBS3, NCAPH, PHC1, PPP6R3, ARL2-SNX15, DDX49, PDCD6, CDC40, PDE12, SF3B6, SPAG4, SLC12A9, NFATC3, DKK1, TLL2, FAM161A, ACTR3B, FZD4, KCTD10, BANP, PDE4D, VRK3, GALM,
DLAT, PLBD1, NLRP14, MANSC1, PIN1, CIRBP, METTL15, PDCD10, GPS2, MT1A, VWA8, SLITRK6, MRPS18B, GSTM4, DCAF11, POGLUT3, RGL2, MYPOP, ANK2, PPP6C, ANKMY2, TMEM168, KCNK12, TRMT13, SCNN1A,
STEAP1, FDFT1, CHEK1, CPNE8, PRR15L, TMEM134, TXNL4A, RREB1, EIF2S2, GTF3C4, ATXN7L2, NUB1, CCDC9, BRME1, SRBD1, MAN2A2, H2AC7, ZFAND3, ARL3, ZNF773, GFM1, SNAP47, RPP21, LMTK2, GARNL3,
SCYL2, CDC26, ARL1, MAFK, UBE2N, ATP5F1B, NBDY, SMC5, SFXN5, YBX3, TMCO1, IL15, ZNF790, AAMP, TRIM59, H2BC5, FNTB, CDK5RAP1, PPFIBP1, TIA1, G6PC3, CIMAP1B, PPP1CB, KDM3A, ZNF418,
NEK8, SLC25A25, ZNF45, GLTP, SOS1, DDX42, TMUB2, TSR3, UNC5A, EIF3A, NUF2, CCDC138, CZIB, RBFOX2, INF2, NEK10, CHLSN, NTHL1, TREX1, FEN1, PPIG, MAFB, DRG2, SMAD1, ZNF485,
CAB39L, CDC14A, ATP8B1, AUP1, ADGRV1, POMP, UPRT, UBLCP1, FAM117B, CEP57L1, SACK1D, WASHC2A, CD22, SEPTIN9, ENDOV, GPLD1, ALKBH4, EFHD1, AHCTF1, PIGO, PPRC1, PCSK4, CRIP1, PKP2, EPS8,
FBXO5, MRPL10, ADAP2, MYNN, CPAP, FZD2, ZFYVE26, CDCA7, NUDT4, NHERF1, SRP14, TALDO1, ST8SIA6, RABEP2, H2AC6, ERCC5, C11orf24, PLXDC1, SERPINA1, COL4A2, ENTPD4, TMEM126A, SMIM7, ZBTB17, ANKK1,
SLC29A3, ZNF627, RUSC1, HRCT1, UBE2Q1, PRIM2, RPL27A, TTLL4, CD320, STAMBP, ATXN3, CEP128, GMDS, FOXN2, UTRN, KMT5C, RPS14, SACK1H, TBCB, RPL7A, DHX57, TMED1, DNAJC28, PUM2, ACOT8,
CHFR, SQSTM1, RBBP8NL, SGSM2, VPS25, FAS, FTCD, SBNO2, DMXL2, ELMOD3, FBXL19, NHLRC3, CFAP97, DRC7, USP42, STAU1, TRAF7, WDSUB1, GDF9, ZNF569, MRPS12, VPS37A, FAM117A, RPUSD2, PHB2,
SH3KBP1, BCDIN3D, ELANE, WDCP, OGFOD1, CFAP276, PCM1, ZMPSTE24, MRPL39, ALKBH7, CASKIN2, TNS2, KCTD14, RPS7, CEACAM19, ABLIM2, WAPL, ARSK, ATXN2L, ARLN, WDR83, MTHFSD, ENSA, ZNF416, DYNLRB1,
ZNF224, CHCHD6, HS2ST1, EPB41L3, SMARCD1, COL18A1, DLG2, GRN, SCP2, ECI2, DNMBP, ZNF506, HM13, HSPE1, ANKS4B, LMBRD2, MRPS35, ZNF283, BANK1, EED, KBTBD3, DNAAF10, EMP1, DEPDC4, PLEKHM3,
GALNT11, PPP1R8, EPB41L4B, CCDC22, YPEL1, OAS1, TAF6L, ENOX2, SKIC8, SPG7, SPG21, GPBP1L1, ZDHHC16, RETSAT, RAPGEF3, METTL3, HERC3, ETV1, CDC42BPG, ARIH1, PXMP2, ZKSCAN4, NT5DC3, BLACE, MRPL42,
STK16, TOP3A, RNF146, FBXL2, USF2, COMMD9, COPS7A, ZFP3, TSEN2, SBK1, NDUFAF1, ZSCAN9, UGT1A6, RHCE, ESYT1, CCDC43, BLOC1S5, RHBDD3, RESF1, ZNF17, ACO2, SHPRH, BCAS3, GABPB2, ZNF879,
DYNLRB2, FLAD1, NAP1L4, ZFYVE16, DGUOK, CLEC7A, CCDC97, DGCR8, WDR83OS, ANAPC15, DNAJB12, ZNF585A, LRRC41, ZNF460, ELL3, POU6F1, PSTK, CLEC16A, TYW3, FUBP3, MAPK1, RPL37A, ABCB8, KIF5C, PROKR1,
HMGN1, BRIP1, CYB561D2, SDHB, OTUD4, ZNF775, RARG, FAM234B, FAM120C, NFIC, ZNF286B, FUBP1, CEP290, RPS18, WDR46, LUC7L, ERP44, SLC38A6, RAB19, UBE3B, MEF2A, PCIF1, RBBP4, DDX11, TOMM6,
MTMR14, PPP2R5B, STRBP, TAF2, ANKRD1, TMEM62, MAP7D1, SLC25A38, TSNAXIP1, DCAF7, NDUFA6, ATAD1, ARL2, LEMD3, HEXD, STMN1, CCDC157, SRRT, TTC8, CNNM2, VTI1B, ZSCAN20, CUL1, OSBPL8, GSTP1,
SAMD4B, TP53, JAG1, VPS45, RAB27A, BPGM, MRPS25, VEPH1, ITGB1, PHLPP1, POLR1A, TERF2, ANAPC2, RBM22, ALDH18A1, TRIM16L, PPP2R3C, ROPN1B, DEDD2, GKAP1, CXCL8, PER1, NFKBIA, SYNJ2, DDC,
JRK, CCAR2, CYTH2, ZNF326, TRUB1, SCAF1, ZNF550, RPS19BP1, PDHX, CHRNA7, NR6A1, TCF12, SLC38A7, CTBS, SEMA4B, RPGRIP1L, ZMYM2, NR1H3, TMEM109, TSG101, PTDSS2, MRPL16, OTUB2, CCND2, CCDC38
